# C17orf82

Organism: Homo sapiens
Source: miEAA, miRTarBase mature

microRNAs (6):
- hsa-miR-20a-3p
- hsa-miR-224-5p
- hsa-miR-4301
- hsa-miR-6802-3p
- hsa-miR-6879-3p
- hsa-miR-7108-3p
